Organism: Homo sapiens
Source: Harmonizome dataset CCLE Cell Line Gene Mutation Profiles
Set type: cell line
Association: gene-cell line associations by mutation of gene in cell line
Measurement: gene mutation by hybrid capture sequencing

Genes (94):
AAK1, ADAM17, ADAM28, ADGRG4, AKAP12, AKAP9, ANAPC5, ASPH, BCR, BRAF, BRD2, CARD10, CEP43, CHD1, CLTCL1, COL14A1, CREB3L2, CTBP2, DACH1, DNAH8, DOCK3, DPYD, EDN1, ERC1, ETV1,
FGFR3, FLI1, GRIA3, GUCY2C, HIF1A, HIPK4, HNF1A, HSPA1B, ILK, ITPR2, KLK7, LAMA1, LRP1B, LRP6, LRRK2, MAK, MAML2, MAML3, MAP3K1, MAP3K4, MAP3K5, MAP3K6, MAPKAPK3, MECOM, MEN1,
MSH3, MST1R, MYLK, NCAM1, NEK11, NFATC1, NONO, NOTCH4, NPM1, NR1H2, NUAK2, PAX3, PAX5, PDGFRA, PDK1, PIK3C2A, PIK3C2G, PKHD1, PPM1E, PRKDC, RAPGEF2, RIOK2, RPS6KA5, SORL1, SRPK3,
STK31, STK33, TCERG1L, TCF12, TLK1, TLR7, TMEM123, TNRC6B, TP53, TP63, TRIB2, TRPS1, TTBK1, TTN, UBR5, USP6, VEGFC, VPS13B, WNK2

Gene list: SKMEL3
